# Preputial_gland

Organism: Homo sapiens
Source: Enrichr library Jensen TISSUES
Set type: genes or proteins expressed in a tissue or cell type
Resource: http://tissues.jensenlab.org/

Genes (12):
- ATP2C2 (ATPase secretory pathway Ca2+ transporting 2)
- FAR2 (fatty acyl-CoA reductase 2)
- FUCA2 (alpha-L-fucosidase 2)
- GUSB (glucuronidase beta)
- MAB21L1 (mab-21 like 1)
- MAB21L2 (mab-21 like 2)
- MC5R (melanocortin 5 receptor)
- MOGAT1 (monoacylglycerol O-acyltransferase 1)
- PCBP4 (poly(rC) binding protein 4)
- RAB30 (RAB30, member RAS oncogene family)
- SARM1 (sterile alpha and TIR motif containing 1)
- UACA (uveal autoantigen with coiled-coil domains and ankyrin repeats)
